Gene list: Schinzel Giedion syndrome
Species: Homo sapiens
Database: Enrichr library Rare Diseases AutoRIF Gene Lists
Set type: genes associated with a disease
Resource: https://amp.pharm.mssm.edu/geneshot/

Genes (21):
- ABL1 (ABL proto-oncogene 1, non-receptor tyrosine kinase)
- ASXL1 (ASXL transcriptional regulator 1)
- BCR (BCR activator of RhoGEF and GTPase)
- CBL (Cbl proto-oncogene)
- CD34 (CD34 molecule)
- IL1RAPL2 (interleukin 1 receptor accessory protein like 2)
- KMT2A (lysine methyltransferase 2A)
- KRAS (KRas proto-oncogene, GTPase)
- MECOM (MDS1 and EVI1 complex locus)
- MOS (MOS proto-oncogene, serine/threonine kinase)
- MYB (MYB proto-oncogene, transcription factor)
- NKX2-1 (NK2 homeobox 1)
- NSDHL (NAD(P) dependent 3-beta-hydroxysteroid dehydrogenase NSDHL)
- PHF8 (PHD finger protein 8)
- POLE (DNA polymerase epsilon, catalytic subunit)
- POMC (proopiomelanocortin)
- PTPN11 (protein tyrosine phosphatase non-receptor type 11)
- RUNX1 (RUNX family transcription factor 1)
- SETBP1 (SET binding protein 1)
- TRIO (trio Rho guanine nucleotide exchange factor)
- UBC (ubiquitin C)
